ZNF165 (zinc finger protein 165)
Homo sapiens, ChEA3 tissue library, urinary

Content: genes co-expressed with the factor in samples of this tissue

Co-expressed genes (300):
KPNA7, KRT18, ZSCAN12P1, KRT8, OR10H1, GDE1, MXD1, MROH6, RNF225, RP4-738P11.4, WFDC13, KRT7, ALOX15, RP11-320L11.2, AC024937.2, SINHCAFP1, LLNLR-271C9.1, MYD88, TLCD1, RNF39, CCR3, PPARD, OR7E108P, CHADL, MMP8,
PRELID3B, RLN1, CST6, RP11-266L9.4, CHMP4C, LIPN, ESRP1, ASS1P12, GALNT3, GAPDHP21, RP11-627K11.3, ST14, RP11-571F15.2, RP11-548N1.1, OR7E91P, DEFA4, RP11-56B16.2, AC103563.2, RP11-62J1.3, NDUFB4P10, RP4-742C19.12, MTND4LP11, ADGRE3, AREG, PRSS33,
SDCBPP1, PEDS1-UBE2V1, PGAM4P1, LL22NC03-48A11.14, RP11-558F24.2, EZR, PGBD4P1, RP11-700E23.3, GLUD1P4, OXSR1, RAB25, OR5A1, CACNG1, RP11-295P22.4, RP3-425C14.6, CLDN9, IGHV3-29, FAM220A, OR5B12, TRBV6-3, RP11-697H9.5, GS1-69O6.1, LGALS12, NPBWR2, RP11-603B13.1,
OR5AR1, RPL5P31, OR7E62P, RP11-388E23.4, H2AZP6, PROSER2, RP3-522P13.2, AC128677.3, MTCO3P24, RP11-176H8.3, MKRN2, RP11-214K3.5, TRAV22, TRGV7, PYHIN5P, MTCO3P8, ACOD1, RP11-247I13.6, TRBV29OR9-2, CXorf65, RP11-417N10.5, CASKP1, CRYZP1, TRAV35, RP11-132E11.4,
RP11-413E1.2, SERINC2, PGLYRP1, RPL38P1, OR1J1, ALG3P1, OGFOD1P1, RP11-720N19.1, RP11-397E7.1, TREML5P, TRAJ20, OR52P2P, B4GALT1, RP11-44K6.5, NIPA2, RP11-402P6.12, RP11-640N20.5, TRAJ36, MCEMP1, RP11-116B19.2, KCNK1, TACSTD2, OR2G3, RHOD, TRGV10,
RP1-281H8.3, TRBV6-2, ZDHHC12, TRAV24, TRBV7-9, CYCSP11, RPS2P24, IGHV6-1, KRT8P36, C1orf116, TRAV20, STARP1, CTD-2302E22.5, CTD-2010I16.1, BAIAP2L1, RP11-155N3.4, LRRC1, AC019206.1, RP11-390F4.2, LSR, RNF223, ZDHHC18, AC011742.3, RP11-3K24.3, TRIM25,
TRBVB, CLDN7, CTD-2017C7.3, KRTAP8-1, MBOAT7, NUP210, TRAJ50, SH2D2A, IGHV3-76, RP11-34E5.4, OR4A8, HNRNPA1P29, RP5-1174J21.2, RP11-667K14.8, AC079199.2, RNF4, MBOAT4, RP4-612B18.3, MLX, CTD-2561J22.2, RP11-893G17.4, AC006116.13, CXorf49, CXorf49B, PAK2,
RAF1, RP11-49I11.2, DIAPH1, RPS16P5, RP11-56H16.1, F3, RP11-760D2.10, SEMA7A, DNAJA4, TRBV25-1, TUFT1, SLC37A2, PTGES, RP11-286H14.1, OR7E115P, AC098831.4, TMEM185B, WDR53, RIPK2, B3GNT3, C17orf67, C7orf57, BIK, TRAJ49, ZNF519P4,
GJB3, ZBTB2, PTPRF, RPL32, IGKV3D-7, XKR8, ABHD3, RP11-481K16.2, SPINT1, XXBAC-B476C20.11, PANX1, MTND4P1, HMGA1, RRS1, RP5-1042K10.12, OVOL2, UTS2, TRDJ3, PMS2P5, CLIC3, KISS1, SFR1P1, RCOR1, PLCB3, TRGVB,
OR52P1, KRT80, HSD3B1, CSTB, TPM3P4, CPNE1, S100A11, PHLDA2, TRGV5P, SACK1H, YTHDF1, PIEZO1, AQP9, ERI1, EPHA2, CBL, S1PR5, AQP12A, RPL31P56, SHLD2P2, CTD-2370N5.3, HSPE1P28, RP11-792A8.3, SLC7A5, KDF1,
KLHL10, CPA5, MARK2P12, DHCR7, CRYBG2, PPDPF, RP11-224O19.4, RP11-465I4.3, PKP3, AVPI1, BID, STK24, DCAF4L2, ZNF815P, RP11-163O19.16, TRBJ2-7, TIMM9P1, KLF3P1, RP11-350O14.18, ACTN4P2, ADAM8, FBXL6, NKX3-1, SLC38A1, UCP3,
ZSCAN16, USB1, STAU1, ABHD5, RP11-60E8.2, TFDP1, DPEP3, KCNN4, H2AC10P, OR5BB1P, KRT18P28, MAPK13, GPR87, HK2P1, FOXP3, CYSRT1, ADGRG3, TAF7L, MYB, DEF6, SERPINB2, RP11-190C22.1, ZNF863P, MOCOS, DDX27
